Relations of Homo sapiens IQSEC2 in curated interaction databases, through Pathway Commons

IQSEC2 interacts with ACVR2B (BioGRID) [PMID 33961781]; APBA2 (IntAct/BioGRID) [PMID 28514442, 33961781]; APEX1 (BioGRID) [PMID 28986522]; BAIAP2L1 (IntAct/DIP) [PMID 21098279]; CALM1 (IntAct/BioGRID) [PMID 30842726, 33961781, 35271311]; CALM2 (IntAct/BioGRID) [PMID 30842726, 33961781, 35271311]; CALM3 (IntAct/BioGRID) [PMID 30842726, 33961781, 35271311]; CCDC8 (IntAct/BioGRID) [PMID 27173435]; CFAP184 (BioGRID) [PMID 33961781]; CIAO2A (BioGRID) [PMID 33961781]; DLG1 (IntAct) [PMID 29144123, 30126976]; ELAVL1 (BioGRID) [PMID 19322201]; HDAC6 (BioGRID) [PMID 35676659]; IQSEC1 (BioGRID) [PMID 33961781]; PRKN (BioGRID) [PMID 35256949]; PRMT2 (IntAct) [PMID 35914814]; PRNP (BioGRID) [PMID 36543142]; RAC1 (IntAct/BioGRID) [PMID 27173435]; RHOB (BioGRID) [PMID 34079125]; RNF123 (BioGRID) [PMID 29676528]; RNF4 (BioGRID) [PMID 29180619]; SMAD3 (IntAct/BioGRID) [PMID 26496610]; THBS3 (IntAct/BioGRID) [PMID 26186194, 28514442, 33961781]; XPO1 (BioGRID) [PMID 26673895]; YWHAB (BioGRID) [PMID 35271311].
IQSEC2 interacts with YWHAE (BioGRID) [PMID 35271311]; YWHAG (IntAct/BioGRID) [PMID 35271311, 36931259]; YWHAH (IntAct/BioGRID) [PMID 36931259]; YWHAQ (IntAct/BioGRID) [PMID 36931259]; YWHAZ (BioGRID) [PMID 35271311]; ZNF460 (BioGRID) [PMID 33961781]; ZRANB1 (BioGRID) [PMID 35944360].